Cell type: B cells, Thyroid
Species: Homo sapiens
Database: singleCellBase
Papers: Insights Into Local Orbital Immunity: Evidence for the Involvement of the Th18 Cell Pathway in Thyroid-Associated Ophthalmopathy
Tissue: Thyroid

Markers, PMID 30517642 (2):
CD19, MS4A1
